# REXO4

Organism: Homo sapiens
Source: Enrichr library BioPlex 2017
Set type: proteins that physically interact with the named protein or belong to its complex
Resource: http://bioplex.hms.harvard.edu/

Genes (21):
- H1-4 (H1.4 linker histone, cluster member)
- WDR46 (WD repeat domain 46)
- RPS14 (ribosomal protein S14)
- RPL30 (ribosomal protein L30)
- RBM34 (RNA binding motif protein 34)
- MACROH2A2 (macroH2A.2 histone)
- FGF8 (fibroblast growth factor 8)
- PPAN (peter pan homolog)
- NPM1 (nucleophosmin 1)
- RRP8 (ribosomal RNA processing 8)
- ZNF692 (zinc finger protein 692)
- RPL18A (ribosomal protein L18a)
- RPL8 (ribosomal protein L8)
- RPL37A (ribosomal protein L37a)
- RBM4 (RNA binding motif protein 4)
- PRR11 (proline rich 11)
- ZNF512 (zinc finger protein 512)
- DGCR8 (DGCR8 microprocessor complex subunit)
- RPL14 (ribosomal protein L14)
- ZNF2 (zinc finger protein 2)
- RPL18 (ribosomal protein L18)
